# ATP transmembrane transporter activity

Organism: Dictyostelium discoideum
Source: Gene Ontology annotations
Aspect: molecular function
Evidence codes: IBA biological aspect of ancestor

Enables the transfer of ATP, adenosine triphosphate, from one side of a membrane to the other.

Genes annotated directly (1):
- mcfQ (mitochondrial substrate carrier family protein): enables, IBA

Further genes annotated to more specific terms (1):
- ancA (ADP/ATP translocase)

Identifier: GO:0005347
Parent terms: is a adenine nucleotide transmembrane transporter activity; is a purine ribonucleotide transmembrane transporter activity
Child terms with annotated genes: ATP:ADP antiporter activity (1)
